Organism: Homo sapiens
Source: Harmonizome dataset DISEASES Text-mining Gene-Disease Association Evidence Scores
Set type: disease
Association: gene-disease associations from automated text-mining of biomedical literature
Measurement: association by text-mining

Genes (61):
- TSHR (thyroid stimulating hormone receptor)
- TG (thyroglobulin)
- TPO (thyroid peroxidase)
- MXD3 (MAX dimerization protein 3)
- TRH (thyrotropin releasing hormone)
- SERPINA7 (serpin family A member 7)
- EFL1 (elongation factor like GTPase 1)
- ITIH1 (inter-alpha-trypsin inhibitor heavy chain 1)
- AVP (arginine vasopressin)
- ITIH2 (inter-alpha-trypsin inhibitor heavy chain 2)
- LDHAL6B (lactate dehydrogenase A like 6B)
- CHST11 (carbohydrate sulfotransferase 11)
- LDHAL6A (lactate dehydrogenase A like 6A)
- CKMT1A (creatine kinase, mitochondrial 1A)
- CKMT2 (creatine kinase, mitochondrial 2)
- ITIH3 (inter-alpha-trypsin inhibitor heavy chain 3)
- CKMT1B (creatine kinase, mitochondrial 1B)
- TES (testin LIM domain protein)
- PIK3C2A (phosphatidylinositol-4-phosphate 3-kinase catalytic subunit type 2 alpha)
- INS (insulin)
- CKB (creatine kinase B)
- LDHC (lactate dehydrogenase C)
- SERPINA9 (serpin family A member 9)
- LDHB (lactate dehydrogenase B)
- B4GALT6 (beta-1,4-galactosyltransferase 6)
- CKM (creatine kinase, M-type)
- HYAL2 (hyaluronidase 2)
- HSPA1L (heat shock protein family A (Hsp70) member 1 like)
- SRGN (serglycin)
- POMC (proopiomelanocortin)
- VPREB1 (V-set pre-B cell surrogate light chain 1)
- LDHA (lactate dehydrogenase A)
- RPS6KA1 (ribosomal protein S6 kinase A1)
- CEL (carboxyl ester lipase)
- TNFRSF25 (TNF receptor superfamily member 25)
- ALB (albumin)
- LHCGR (luteinizing hormone/choriogonadotropin receptor)
- CTLA4 (cytotoxic T-lymphocyte associated protein 4)
- THRA (thyroid hormone receptor alpha)
- HTRA2 (HtrA serine peptidase 2)
- COL1A2 (collagen type I alpha 2 chain)
- REN (renin)
- NPPA (natriuretic peptide A)
- SERPINA6 (serpin family A member 6)
- ICAM3 (intercellular adhesion molecule 3)
- GCG (glucagon)
- BGLAP (bone gamma-carboxyglutamate protein)
- HLA-A (major histocompatibility complex, class I, A)
- LATS1 (large tumor suppressor kinase 1)
- PRL (prolactin)
- THRB (thyroid hormone receptor beta)
- CA1 (carbonic anhydrase 1)
- PLA2G1B (phospholipase A2 group IB)
- IGF1 (insulin like growth factor 1)
- SLC26A4 (solute carrier family 26 member 4)
- PLN (phospholamban)
- SDC2 (syndecan 2)
- FN1 (fibronectin 1)
- CD79A (CD79a molecule)
- PTH (parathyroid hormone)
- C4A (complement C4A (Chido/Rodgers blood group))

Gene set: mucinoses
